# PMC8668154-NIHMS1759313-supplement-4.xlsx-FASTED H3K9bhb Only TA up-Unnamed 1

Organism: Homo sapiens
Source: Enrichr library Rummagene signatures
Set type: gene sets mined from supplementary tables of open-access papers
Resource: https://rummagene.com/

Labelled up (72):
- ABCD3 (ATP binding cassette subfamily D member 3)
- ABHD6 (abhydrolase domain containing 6, acylglycerol lipase)
- ACADS (acyl-CoA dehydrogenase short chain)
- ACOX2 (acyl-CoA oxidase 2)
- ACSL1 (acyl-CoA synthetase long chain family member 1)
- ACSM5 (acyl-CoA synthetase medium chain family member 5)
- ALDH3A2 (aldehyde dehydrogenase 3 family member A2)
- ANO6 (anoctamin 6)
- APOB (apolipoprotein B)
- BCHE (butyrylcholinesterase)
- BEND7 (BEN domain containing 7)
- CAT (catalase)
- CBR1 (carbonyl reductase 1)
- CD83 (CD83 molecule)
- COBL (cordon-bleu WH2 repeat protein)
- DEF8 (differentially expressed in FDCP 8 homolog)
- DGAT2 (diacylglycerol O-acyltransferase 2)
- EIF4EBP3 (eukaryotic translation initiation factor 4E binding protein 3)
- EPHX2 (epoxide hydrolase 2)
- ETFB (electron transfer flavoprotein subunit beta)
- FABP2 (fatty acid binding protein 2)
- FBP2 (fructose-bisphosphatase 2)
- FMO4 (flavin containing dimethylaniline monoxygenase 4)
- FUT1 (fucosyltransferase 1 (H blood group))
- HACL1 (2-hydroxyacyl-CoA lyase 1)
- HIC2 (HIC ZBTB transcriptional repressor 2)
- HSD17B11 (hydroxysteroid 17-beta dehydrogenase 11)
- INPP1 (inositol polyphosphate-1-phosphatase)
- IP6K2 (inositol hexakisphosphate kinase 2)
- KAT2B (lysine acetyltransferase 2B)
- LAMB3 (laminin subunit beta 3)
- MGST1 (microsomal glutathione S-transferase 1)
- MS4A10 (membrane spanning 4-domains A10)
- NAB2 (NGFI-A binding protein 2)
- NOS1AP (nitric oxide synthase 1 adaptor protein)
- NTN3 (netrin 3)
- NUDT16 (nudix hydrolase 16)
- OSBPL6 (oxysterol binding protein like 6)
- PANK3 (pantothenate kinase 3)
- PCK1 (phosphoenolpyruvate carboxykinase 1)
- PCYT2 (phosphate cytidylyltransferase 2, ethanolamine)
- PDE9A (phosphodiesterase 9A)
- PIGL (phosphatidylinositol glycan anchor biosynthesis class L)
- PLA2G12B (phospholipase A2 group XIIB)
- PLBD1 (phospholipase B domain containing 1)
- POR (cytochrome p450 oxidoreductase)
- PRR5L (proline rich 5 like)
- PTTG1IP (PTTG1 interacting protein)
- RAB30 (RAB30, member RAS oncogene family)
- REEP6 (receptor accessory protein 6)
- RND2 (Rho family GTPase 2)
- SAMHD1 (SAM and HD domain containing deoxynucleoside triphosphate triphosphohydrolase 1)
- SAT2 (spermidine/spermine N1-acetyltransferase family member 2)
- SEC14L2 (SEC14 like lipid binding 2)
- SEC22C (SEC22 homolog C, vesicle trafficking protein)
- SELENOW (selenoprotein W)
- SH3TC1 (SH3 domain and tetratricopeptide repeats 1)
- SLC26A3 (solute carrier family 26 member 3)
- SLC27A2 (solute carrier family 27 member 2)
- SLC27A4 (solute carrier family 27 member 4)
- SPHK1 (sphingosine kinase 1)
- TEF (TEF transcription factor, PAR bZIP family member)
- THRA (thyroid hormone receptor alpha)
- TMEM63B (transmembrane protein 63B)
- TMEM86A (transmembrane protein 86A)
- TTR (transthyretin)
- USP3 (ubiquitin specific peptidase 3)
- VNN1 (vanin 1)
- VWA1 (von Willebrand factor A domain containing 1)
- VWCE (von Willebrand factor C and EGF domains)
- ZC3H12D (zinc finger CCCH-type containing 12D)
- ZC3H6 (zinc finger CCCH-type containing 6)

Study: PMC8668154
